GO term: riboflavin transmembrane transporter activity
Species: Bos taurus
Database: Gene Ontology annotations
Description: Enables the transfer of riboflavin from one side of a membrane to the other. Riboflavin (vitamin B2) is a water-soluble B-complex vitamin, converted in the cell to FMN and FAD, cofactors required for the function of flavoproteins.
Identifier: GO:0032217
Parent terms: is a vitamin transmembrane transporter activity
Aspect: molecular function
Evidence codes: IBA biological aspect of ancestor; IEA electronic annotation; ISS sequence or structural similarity

Genes annotated directly (5):
- SLC52A2 (solute carrier family 52 member 2): enables, IEA
- SLC52A3 (solute carrier family 52 member 3): enables, IEA; ISS; IBA
- SLC22A14 (solute carrier family 22 member 14): enables, IEA
- RTBDN (retbindin): enables, IBA
- ABCG2 (ATP binding cassette subfamily G member 2): enables, IEA; ISS; IBA
